Gene set: YHC1
Species: Saccharomyces cerevisiae
Database: YeastEnrichr library GO Biological Process 2018
Set type: genes annotated to a Gene Ontology biological process

Genes (33):
- SNU13 (RNA binding protein SNU13)
- CEF1 (Cef1p)
- PRP3 (U4/U6-U5 snRNP complex subunit PRP3)
- NTR2 (Ntr2p)
- DED1 (DEAD-box ATP-dependent RNA helicase DED1)
- SPT5 (transcription elongation factor SPT5)
- EXO84 (exocyst subunit EXO84)
- PRP4 (U4/U6-U5 snRNP complex subunit PRP4)
- SNP1 (U1 snRNP complex subunit SNP1)
- NAM8 (Nam8p)
- DRN1 (Drn1p)
- NPL3 (mRNA-binding protein NPL3)
- SNT309 (Snt309p)
- PRP11 (spliceosome assembly protein PRP11)
- PRP21 (Prp21p)
- MAK31 (Mak31p)
- PRP6 (U4/U6-U5 snRNP complex subunit PRP6)
- PRP22 (DEAH-box ATP-dependent RNA helicase PRP22)
- PRP16 (DEAH-box RNA helicase PRP16)
- PRP24 (U6 snRNP complex subunit PRP24)
- SMX3 (mRNA splicing protein SMX3)
- SYF1 (mRNA splicing protein SYF1)
- SYF2 (Syf2p)
- CWC2 (active spliceosome conformation promoter CWC2)
- SMX2 (mRNA splicing protein SMX2)
- SME1 (mRNA splicing protein SME1)
- ECM2 (Pre-mRNA-splicing factor ECM2)
- DIB1 (U4/U6-U5 snRNP complex subunit DIB1)
- BUD13 (Bud13p)
- PRP9 (SF3a splicing factor complex subunit PRP9)
- CLF1 (Clf1p)
- PRP18 (mRNA splicing protein PRP18)
- SPT4 (transcription elongation factor SPT4)
